Organism: Sus scrofa
Source: Gene Ontology annotations
Aspect: biological process
Evidence codes: IEA electronic annotation

Genes annotated directly (1):
- GDNF (glial cell derived neurotrophic factor): involved in, IEA

Further genes annotated to more specific terms (1):
- SNCA (synuclein alpha)

GO term: regulation of dopamine uptake involved in synaptic transmission
Any process that modulates the frequency, rate or extent of the directed movement of the catecholamine neurotransmitter dopamine into a cell.
Identifier: GO:0051584
Synonyms: regulation of dopamine import involved in synaptic transmission
Parent terms: is a regulation of neurotransmitter uptake
Regulates: regulates dopamine uptake involved in synaptic transmission
Child terms with annotated genes: negative regulation of dopamine uptake involved in synaptic transmission (1)
